negative regulation of dopamine metabolic process
Rattus norvegicus, Gene Ontology annotations

Any process that stops, prevents, or reduces the frequency, rate or extent of the chemical reactions and pathways involving dopamine.

Identifier: GO:0045963
Synonyms: down regulation of dopamine metabolic process; down-regulation of dopamine metabolic process; downregulation of dopamine metabolic process; negative regulation of dopamine metabolism
Parent terms: is a negative regulation of amine metabolic process; is a regulation of dopamine metabolic process
Regulates: negatively regulates dopamine metabolic process
Child terms with annotated genes: negative regulation of dopamine biosynthetic process (1)
Aspect: biological process
Evidence codes: IMP mutant phenotype; ISO sequence orthology

Genes annotated directly (4):
- Snca (synuclein alpha): involved in, IMP PMID:11943812
- Comt (catechol-O-methyltransferase): involved in, IMP PMID:15190105
- Htr2c (5-hydroxytryptamine receptor 2C): involved in, IMP PMID:17018023
- Itgam (integrin subunit alpha M): involved in, ISO

Further genes annotated to more specific terms (1):
- Nt5dc2 (5'-nucleotidase domain containing 2)
